TG(20:2n6/20:4(8Z,11Z,14Z,17Z)/20:4(5Z,8Z,11Z,14Z))
Homo sapiens, Harmonizome dataset HMDB Metabolites of Enzymes

Link: http://www.hmdb.ca/metabolites/HMDB53591
Set type: metabolite
Association: protein-metabolite associations by manual literature curation
Measurement: association by literature curation

Genes (34):
- APOC3 (apolipoprotein C3)
- CES1 (carboxylesterase 1)
- PNLIPRP2 (pancreatic lipase related protein 2 (gene/pseudogene))
- CD36 (CD36 molecule (CD36 blood group))
- PNLIP (pancreatic lipase)
- MGLL (monoglyceride lipase)
- CPT1A (carnitine palmitoyltransferase 1A)
- P4HB (prolyl 4-hydroxylase subunit beta)
- LIPA (lipase A, lysosomal acid type)
- CEL (carboxyl ester lipase)
- MOGAT1 (monoacylglycerol O-acyltransferase 1)
- LIPG (lipase G, endothelial type)
- PNPLA4 (patatin like domain 4, phospholipase and triacylglycerol lipase)
- MOGAT2 (monoacylglycerol O-acyltransferase 2)
- MTTP (microsomal triglyceride transfer protein)
- LIPC (lipase C, hepatic type)
- APOB (apolipoprotein B)
- APOA5 (apolipoprotein A5)
- LPL (lipoprotein lipase)
- CPT1B (carnitine palmitoyltransferase 1B)
- APOA4 (apolipoprotein A4)
- PLB1 (phospholipase B1)
- CPT2 (carnitine palmitoyltransferase 2)
- DGAT2 (diacylglycerol O-acyltransferase 2)
- LIPE (lipase E, hormone sensitive type)
- APOE (apolipoprotein E)
- CETP (cholesteryl ester transfer protein)
- LIPF (lipase F, gastric type)
- PNLIPRP1 (pancreatic lipase related protein 1)
- SLC27A1 (solute carrier family 27 member 1)
- APOA1 (apolipoprotein A1)
- DGAT1 (diacylglycerol O-acyltransferase 1)
- PNPLA3 (patatin like domain 3, 1-acylglycerol-3-phosphate O-acyltransferase)
- MOGAT3 (monoacylglycerol O-acyltransferase 3)
